# GOBP_NEGATIVE_REGULATION_OF_COMPLEMENT_DEPENDENT_CYTOTOXICITY

Organism: Mus musculus
Source: MSigDB 2026.2.Mm, GO biological process

negative regulation of complement-dependent cytotoxicity

Members (6):
- Cd59a (CD59a antigen)
- Cd59b (CD59b antigen)
- Clu (clusterin)
- Hsp90ab1 (heat shock protein 90 alpha (cytosolic), class B member 1)
- Il13 (interleukin 13)
- Il4 (interleukin 4)

Exact source: GO:1903660
